Organism: Caenorhabditis elegans
Source: Gene Ontology annotations
Aspect: biological process
Evidence codes: IMP mutant phenotype

Genes annotated directly (1):
- let-413 (PDZ domain-containing protein;Protein Scribble homolog let-413): involved in, IMP (occurs in intestinal cell) PMID:15063180

GO term: maintenance of epithelial cell apical/basal polarity
The maintenance of the apicobasal polarity of an epithelial cell.
Identifier: GO:0045199
Parent terms: is a maintenance of apical/basal cell polarity; is a establishment or maintenance of epithelial cell apical/basal polarity
